Set: H2AFZ K562 hg19
Species: Homo sapiens
Database: Enrichr library ENCODE Histone Modifications 2015
Set type: genes marked by a histone modification in a cell type, from ChIP-seq
Resource: http://genome.ucsc.edu/ENCODE/downloads.html

Genes (2000):
AASS, ABCA3, ABCF3, ABHD1, ABHD13, ACACA, ACAD9, ACADSB, ACBD4, ACOX3, ACOXL, ACP1, ACP2, ACTA2, ACTL6B, ACTR1B, ACTR5, ACVR1B, ACVR2B, ADA, ADAMTSL5, ADARB1, ADCK2, ADD2, ADGRF2P,
ADM2, AFG2B, AFG3L2, AGBL4, AGBL5, AGGF1, AGO3, AGPAT4, AHNAK2, AHSA2P, AK7, AK9, AKAP1, ALAS1, ALG12, ALG14, ALG2, ALG3, ALKBH3, ALKBH4, ALKBH6, ALPK1, ALS2CL, AMACR, AMDHD2,
AMIGO1, AMZ2, ANAPC1, ANAPC10, ANGEL1, ANK2, ANKFY1, ANKRD13C-DT, ANKRD17, ANKRD18DP, ANKRD26, ANKRD42, ANKRD46, ANKRD52, ANKS4B, ANTKMT, ANXA4, ANXA5, AP1M1, AP2B1, AP3S1, AP3S2, AP5M1, APBB1, APBB3,
APEH, APEX1, APLN, APOBR, APTX, AQP10, AQP11, AQR, ARG2, ARHGAP12, ARHGAP24, ARHGAP5, ARHGEF16, ARHGEF18, ARID3B, ARIH1, ARL2BP, ARL6IP1, ARMC7, ARMCX5-GPRASP2, ARMH1, ARMH3, ARPC1B, ARPC3, ARRB1,
ARRDC1, ARSK, ART1, ART5, ARX, ASAP1, ASB13, ASB3, ASB6, ASB8, ASF1A, ASH2L, ASIC1, ASIC4, ATF2, ATF7IP2, ATG12, ATG7, ATG9A, ATP5F1E, ATP5MF, ATP5MF-PTCD1, ATP6V0B, ATP6V1G1, ATP8B4,
ATR, ATRIP, ATRN, ATXN10, ATXN1L, ATXN7L1, ATXN7L3B, AURKC, AUTS2, AZIN2, BAG5, BAMBI, BATF3, BBC3, BBLN, BBS1, BBS5, BCDIN3D, BCL2L13, BCRP3, BDNF-AS, BDP1, BECN1, BEX2, BIK,
BIN1, BIRC3, BIRC5, BLOC1S2, BLOC1S6, BLTP3B, BNIP1, BNIP3, BOK-AS1, BORCS7, BORCS7-ASMT, BORCS8, BORCS8-MEF2B, BPI, BPNT2, BRD3OS, BROX, BRWD1, BTBD18, BUD23, BYSL, C10orf88, C11ORF48, C14orf39, C17orf100,
C17orf58, C19orf12, C19orf44, C19orf73, C1GALT1C1, C1orf35, C1S, C20orf96, C2orf68, C2orf69, C3orf70, C4orf36, C5orf22, C6orf52, C9orf163, CA14, CALCOCO1, CAMK1, CAMKMT, CARMIL3, CASKIN1, CASP3, CASTOR3P, CBFA2T2, CBX3,
CBX3P2, CBY1, CC2D1B, CCDC102B, CCDC121, CCDC125, CCDC127, CCDC167, CCDC191, CCDC51, CCDC66, CCDC73, CCDC83, CCDC93, CCIN, CCL2, CCL24, CCNB1, CCNF, CCNH, CCNL2, CCNQP1, CCNYL1, CCZ1, CD2BP2,
CD300A, CD37, CD40, CD40LG, CD69, CD96, CDADC1, CDAN1, CDC25C, CDC40, CDCA5, CDCA7L, CDHR1, CDK11A, CDK11B, CDKL3, CELA2A, CENATAC, CENPK, CENPU, CEP290, CEP55, CEP57, CEP72, CEP78,
CEP95, CERCAM, CERS5, CERS6, CES1P1, CETN2, CFAP157, CFAP298, CFAP57, CFAP74, CFAP92, CGRRF1, CHAF1B, CHCHD1, CHCT1, CHD2, CHEK2P2, CHID1, CHM, CHMP2A, CHMP2B, CHMP4A, CHMP7, CHN1, CHP2,
CHRNB4, CHST5, CIPC, CIRSR, CISD2, CKAP4, CKAP5, CLASRP, CLCN5, CLDN6, CLEC11A, CLEC4M, CLN5, CLPSL2, CLRN2, CLTB, CLYBL, CMPK2, CNBD2, CNDP2, CNGA1, CNIH4, CNOT11, CNOT12, CNOT4,
CNPY2, COA3, COA4, COA7, COG4, COG6, COL23A1, COLGALT1, COP1, COPB2, COPE, COPG1, COPG2, COX10, COX19, COX6B1, COX7A2, COX7B, COX8A, CP, CPNE8, CPSF1, CPSF2, CPSF4, CPTP,
CREBL2, CSAG1, CSDE1, CSTF2, CSTF3, CT62, CTNNA1, CTNNBL1, CTNS, CTSC, CTSF, CTSL, CTSO, CTU1, CTU2, CUL4A, CXCL10, CXCL11, CXXC1P1, CYB561D2, CYB5R5, CYBA, CYP27C1, CYP51A1, CYRIB,
DACT1, DAND5, DAZAP2, DBF4B, DBI, DBNL, DCAF11, DCAF6, DCAF7, DCDC1, DCLRE1C, DCTN3, DCUN1D1, DCUN1D5, DCXR, DDX1, DDX24, DDX41, DDX42, DDX47, DDX55, DDX6, DEFB124, DEGS1, DELE1,
DENND2D, DENND3, DENND6B, DEPDC4, DESI1, DFFB, DGAT1, DGKE, DHDDS, DHFR2, DHRS4, DHRS7B, DHTKD1, DHX15, DHX38, DIDO1, DIP2A, DIPK1A, DIRC3, DISP2, DISP3, DKFZP434A062, DKK4, DLEU1, DMAC2,
DMAC2L, DNAAF9, DNAH11, DNAH7, DNAI1, DNAI7, DNAJA2, DNAJC17, DNAJC24, DNAJC30, DNLZ, DNMBP, DNTTIP1, DOCK7, DOLK, DONSON, DPH2, DPPA2, DPY19L4, DPYD, DR1, DRAM1, DRAM2, DRC3, DSEL,
DSN1, DSTN, DTNB, DTYMK, DUS2, DUSP11, DUSP23, DUSP3, DYDC1, DYDC2, DYNC1LI1, DYNLT1, DYNLT3, ECH1, ECHDC3, EDA, EDEM1, EDF1, EDRF1, EFCAB6, EFNA3, EFNA4, EFR3A, EHD1, EI24,
EIF2A, EIF2AK1, EIF2B3, EIF2S2, EIF3A, EIF3J, EIF4EBP3, ELAC1, ELOVL5, ELP4, EMC1, EMC2, EMC9, EME1, EML1, ENDOD1, ENDOV, ENTPD3-AS1, ENTREP3, EOGT, EOLA2, EPG5, EPHA4, EPSTI1, ERBB2,
ERBB3, ERCC6L, ERCC6L2-AS1, ERG28, ERGIC3, ERICH1, ERLIN1, ERMP1, ERP29, ERV3-1, ESCO1, ETFRF1, ETHE1, ETNPPL, ETV5, EXOC3-AS1, EXOC4, EXOC5, EXOC7, EXOSC1, EXOSC4, EXOSC7, EXTL3, F2RL2, F9,
FA2H, FAABTP, FADS6, FAHD2A, FAM114A1, FAM131C, FAM151B, FAM171A1, FAM181B, FAM186A, FAM222A, FAM229B, FAM241B, FAM32A, FAM90A1, FAN1, FANCD2, FANCE, FANCF, FAR1, FARP2, FARSB, FASLG, FASTKD2, FASTKD3,
FASTKD5, FBXL18, FBXO24, FBXO3, FBXO32, FBXO42, FBXO7, FBXW9, FCF1, FDX1, FER1L5, FGG, FICD, FIG4, FKBP8, FLJ36000, FLJ37035, FLJ40194, FLJ46257, FLJ46300, FLT4, FLVCR1-DT, FLYWCH2, FMO4, FMO5,
FN3K, FNIP1, FOXO1, FOXRED1, FRAT1, FRMD6-AS1, FRMPD1, FRZB, FUT1, FXR2, FXYD4, FXYD5, FYN, FYRD1, FZD3, FZD9, GAB1, GABARAP, GABARAPL2, GADD45G, GAK, GALNT6, GAN, GARIN2, GARIN5A,
GATA6, GATC, GATD3, GBE1, GCKR, GCLM, GDAP2, GEMIN2, GEMIN4, GEMIN8P4, GFER, GFOD2, GGA1, GGACT, GGNBP1, GHDC, GINS1, GLA, GLB1L, GLIPR1L1, GLMN, GLOD5, GLTP, GMDS, GNAL,
GNAS-AS1, GNB2, GNB4, GNG8, GNL2, GNPNAT1, GNPTAB, GNPTG, GOLGA8B, GOLGB1, GOLM2, GOPC, GORASP1, GOSR2, GP6, GPALPP1, GPATCH2L, GPATCH3, GPBP1, GPD1, GPN2, GPR108, GPR155, GPR180, GPRASP3,
GPRC5A, GPSM2, GPX8, GRINA, GRPR, GSPT2, GSTM4, GTF2B, GTF3C4, GTSE1, GUCY2EP, GYG2, H2AC1, H2AZ1, H2BC7, H6PD, HABP4, HACL1, HACL2, HARS1, HARS2, HASPIN, HAUS2, HAUS5, HAUS6,
HCAR1, HCFC1R1, HCLS1, HDDC3, HEATR3, HEBP1, HECA, HERC3, HEXA, HEXA-AS1, HIBCH, HIC1, HID1, HIF1A, HIGD2A, HIPK1, HK1, HLTF, HM13, HMGCL, HMGN2, HMGXB3, HMGXB4, HNMT, HNRNPDL,
HNRNPK, HOMEZ, HOXC13, HPCAL4, HPD, HPS3, HPS4, HSD17B12, HSD17B4, HSD17B6, HSP90AA1, HSPE1, HSPE1-MOB4, HTATSF1, HVCN1, ICOSLG, IDE, IDH1, IDI1, IDNK, IFI16, IFI27L2, IFIT2, IFNL1, IGSF11,
IK, IL12RB1, IL17D, IL20RB, IL23R, IL34, IL3RA, IL4R, IL6ST, IMMP2L, INCA1, INPP5B, INPP5J, INSM2, INSYN2B, INTS1, INTS12, IPO11, IPO4, IPO9, IQCH, IQGAP1, IRAG1-AS1, IRAK1, IRAK1BP1,
IRGQ, ISCA1, ISOC1, ISY1, ISY1-RAB43, ITGA10, ITGB1BP1, ITIH4, ITM2C, JAK1, JAK3, JAZF1-AS1, JCAD, KBTBD4, KCMF1, KCNJ18, KCNK5, KCNT1, KCTD10, KCTD16, KCTD18, KCTD19, KCTD5, KDF1, KDM1A,
KDM4A, KDM4C, KDSR, KIAA0319, KIAA1191, KIAA1549, KIF13A, KIF17, KIF26B, KIF27, KIF2C, KIF5A, KIF9-AS1, KIFAP3, KLF12, KLF5, KLF7, KLHDC2, KLHDC3, KLHDC4, KLHL42, KLRC4, KLRF2, KLRG2, KNTC1,
KRT12, KTN1-AS1, KXD1, LAMTOR1, LAMTOR5, LARS1, LAT2, LDHA, LDHAL6B, LDLRAD3, LEMD3, LENG8, LGALS12, LIN7B, LINC00159, LINC00200, LINC00467, LINC01433, LINC01446, LINC01547, LINC02870, LIPH, LIPT1, LMAN2, LMAN2L,
LMNA, LOC100127983, LOC100128292, LOC100128496, LOC100129716, LOC100129845, LOC100130451, LOC100130987, LOC100131089, LOC100131551, LOC100132077, LOC100132273, LOC100132707, LOC100133091, LOC100144597, LOC100272228, LOC100287482, LOC100288069, LOC100288428, LOC100289561, LOC100294362, LOC100499177, LOC100505549, LOC100505676, LOC100506025,
LOC100506385, LOC100506668, LOC100506714, LOC100506963, LOC100507240, LOC100507266, LOC100509575, LOC100630923, LOC100859930, LOC100861402, LOC150776, LOC202781, LOC219347, LOC254128, LOC256880, LOC283922, LOC284385, LOC285540, LOC286238, LOC286367, LOC339926, LOC387647, LOC387723, LOC400084, LOC400657,
LOC401588, LOC440335, LOC442421, LOC595101, LOC642852, LOC643542, LOC645166, LOC645431, LOC645513, LOC646627, LOC646851, LOC646903, LOC728084, LOC728537, LOC728554, LOC728739, LOC728752, LOC728819, LOC731275, LOC84931, LONP2, LONRF1, LOXL1, LOXL4, LPAR5,
LPCAT1, LPCAT4, LRATD2, LRBA, LRCH3, LRPAP1, LRRC36, LRRC39, LRRC46, LRRC57, LRRC71, LRRN4, LRWD1, LSMEM1, LUC7L3, LY6K, LY6S-AS1, LY75, LY75-CD302, LYN, LYPD5, LYRM2, LYSET, LZTFL1, MACF1,
MAD1L1, MAGEA12, MAGEC2, MAGED1, MAGEE2, MAGEF1, MAGT1, MAIP1, MAJIN, MAK16, MANSC4, MAP2K3, MAP2K7, MAP3K11, MAP4K2, MAPK1IP1L, MARS1, MAT1A, MB, MBTPS1, MCAT, MCEE, MCIDAS, MCM2, MCM7,
MCPH1, MCUR1, MDH2, MDK, MED11, MED12, MED16, MED17, MED18, MED19, MED24, MED27, METTL18, METTL22, METTL2A, METTL2B, MFN2, MFSD6, MGA, MGAT2, MGC72080, MGRN1, MICU3, MID1IP1, MIDN,
MIF, MIMS1, MINDY3, MIPEP, MIR138-1, MIR212, MIR3143, MIR3655, MIR378F, MIR3908, MIR3913-1, MIR3913-2, MIR4263, MIR4442, MIR4518, MIR4708, MIR4780, MIR521-1, MIR639, MIR648, MIS18A, MKNK1, MLF1, MLF2, MLKL,
MMAB, MMACHC, MMGT1, MMP19, MMRN1, MMS22L, MOAP1, MOB3B, MOCS2, MOGAT1, MORN1, MPHOSPH6, MPHOSPH8, MPLKIP, MPP2, MPV17, MPZL3, MRAP2, MRE11, MRFAP1, MRM1, MRNIP, MROCKI, MRPL10, MRPL16,
MRPL19, MRPL20, MRPL27, MRPL33, MRPL42, MRPL43, MRPS10, MRPS18A, MRPS27, MRPS33, MRPS7, MRPS9, MRTO4, MS4A13, MSX1, MT1X, MT2A, MTA2, MTERF1, MTFR2, MTMR10, MTMR8, MTMR9, MTPAP, MTRR,
MUL1, MVD, MYL6B, MYLK-AS1, MYNN, MYO1H, MYO6, MYOZ1, NAALAD2, NAB1, NACA4P, NAPRT, NAT14, NAXD, NBEA, NBEAL1, NCAPD3, NCKAP5L, NCKIPSD, NCOA3, NCSTN, NDC1, NDRG3, NDUFA12, NDUFA13,
NDUFA2, NDUFA3, NDUFA6, NDUFAF5, NDUFB3, NDUFB5, NDUFB7, NDUFB8, NDUFS3, NDUFS7, NDUFS8, NEK11, NEK4, NEMF, NEURL3, NFATC3, NFIX, NFKBIE, NFRKB, NGFR, NGRN, NICOL1, NIN, NINJ1, NIPAL1,
NKX3-1, NLRC4, NLRP4, NME1, NME1-NME2, NME4, NME7, NMUR1, NNT, NOC3L, NOD1, NOL3, NOP14, NOP58, NPC1, NPC2, NPM3, NPR1, NR1H2, NR3C2, NRBF2, NRBP1, NSUN4, NSUN5, NT5C3B,
NTHL1, NUCB2, NUDCD3, NUDT16L1, NUDT16L2P, NUDT22, NUMA1, NUP160, NUP188, NUTF2, NUTM1, NXPE3, NXPH1, OAS1, OAS3, OBI1, OCRL, ODF2L, OFD1, OGDH, OGFOD1, OGFOD3, OIP5-AS1, OLA1, OLFML3,
ONECUT1, OPHN1, OR2T8, OR4F17, OR4K2, ORAI2, ORC3, OS9, OSBPL5, OSGEP, OSGIN1, OTUB2, OTUD3, OTULINL, OVCA2, OXGR1, P3H4, PABPC4, PAGE2, PAGE3, PAGR1, PAICS, PAIP2B, PAK4, PAM16,
PAPSS1, PAQR7, PASK, PBDC1, PBXIP1, PCAT4, PCCB, PCDHB14, PCDHGA1, PCDHGA4, PCDHGA6, PCIF1, PCSK4, PCSK6, PCYOX1L, PCYT1A, PCYT1B, PDCD2L, PDCD5, PDF, PDIA3, PDIA6, PDK3, PDP1, PDSS1,
PDSS2, PDXDC1, PDXDC2P, PDXK, PEBP1, PEPD, PEX5, PEX6, PFDN5, PFKFB3, PFKL, PGAM5, PGAP1, PGBD4, PGGT1B, PGM2, PHC3, PHETA1, PHPT1, PIAS2, PIDD1, PIGP, PIGT, PIGX, PIK3IP1,
PIKFYVE, PILRB, PIN1, PIP5K1A, PISD, PITX1, PKIA, PKLR, PKP2, PKP3, PLAA, PLAAT1, PLCB3, PLCG2, PLEKHA4, PLEKHM1P1, PLGRKT, PLOD2, PLOD3, PLPBP, PLPP1, PLPPR4, PLSCR2, PLSCR4, PMEL,
PMS2P4, PMS2P5, PNPLA3, PNPO, PNPT1, PODXL2, POFUT1, POGLUT1, POLA2, POLB, POLD1, POLD3, POLDIP2, POLE4, POLK, POLR1C, POLR1H, POLR2D, POLR3A, POLR3K, POLRMT, PON3, POP1, POP4, POP7,
POPDC1, POR, PPARD, PPDPFL, PPFIA1, PPIF, PPME1, PPP1R15B, PPP1R37, PPP2CA, PPP2CB, PPP4C, PPP5C, PQBP1, PRDX2, PRDX3, PREPL, PRKAB1, PRKAG2, PRKCD, PRKCSH, PRKRIP1, PRMT9, PROCA1, PRPF18,
PRPF31, PRPF8, PRPS1, PRPSAP2, PRR14, PRRC1, PRRC2C, PRSS16, PRSS38, PRSS54, PRSS57, PRTFDC1, PRTG, PSKH1, PSMC1, PSMC5, PSMC6, PSMD12, PSMD8, PTCD1, PTDSS2, PTGR2, PTH2R, PTK2B, PTPDC1,
PTPN18, PTPN6, PURG, PUS7, PXDC1, PYCR3, PYGB, PYGO2, QARS, R3HCC1L, RAB11FIP3, RAB23, RAB28, RAB30, RAB38, RAB3D, RAB5C, RAB8A, RABEP2, RABL2B, RABL3, RAD51AP1, RAD51AP2, RALY, RANBP1,
RANGRF, RAP1A, RAP1GDS1, RASA4, RASAL1, RASSF4, RB1, RBIS, RBM14, RBM14-RBM4, RBM17, RBM28, RBM33, RBM41, RCE1, RCHY1, RCN1, RDH12, RDH13, REEP4, RELB, RETREG3, REXO2, RFC5, RFPL3S,
RFX5, RGS19, RGS9, RHBDD3, RHCG, RIDA, RIGI, RILP, RILPL2, RING1, RINL, RIPK3, RLF, RLN3, RMI1, RMP64, RNASE9, RNASEH2A, RND1, RNF111, RNF141, RNF166, RNF175, RNF2, RNF214,
RNF25, RNF6, ROCK1, RPA1, RPA2, RPL29, RPL39L, RPL41, RPL6, RPP38-DT, RPRD1B, RPRD2, RPRM, RPRML, RPS10, RPS10-NUDT3, RPS14, RPS15A, RPS24, RPS2P32, RPS4X, RPS9, RPUSD4, RRN3, RRS1,
RSPH3, RSPH4A, RSRP1, RTCA, RTF1, RTL8A, RTN4, RUFY1, RUFY3, RUNX2, RXFP1, S100Z, S1PR2, SACK1H, SAE1, SAFB2, SAMD10, SAMD12, SAP30BP, SAP30L-AS1, SAR1B, SARNP, SART1, SASH3, SBF2,
SCARB2, SCG3, SCGB1A1, SCN1B, SCPEP1, SCRN3, SDR39U1, SDR42E1, SDSL, SEC23A, SEC23IP, SEC24A, SEC24D, SEC61A2, SELENOK, SELENOS, SEMA4F, SEMA5A, SEMA6B, SENP6, SEPSECS, SEPTIN7P2, SERF2, SERHL2, SERINC1,
SERPINB9, SERPINC1, SETD1A, SETDB1, SETX, SF3A1, SGCE, SGF29, SGMS2, SGO2, SH2D3A, SH3BP1, SHF, SHFL, SHISAL2B, SIDT1, SIGLEC10, SIGMAR1, SIPA1, SIRAL1, SIRAL2, SIRT2, SKAP2, SLC12A2-DT, SLC12A7,
SLC13A4, SLC16A9, SLC22A11, SLC22A15, SLC25A11, SLC25A12, SLC25A32, SLC27A4, SLC2A4, SLC2A6, SLC30A1, SLC30A3, SLC30A6, SLC31A2, SLC35A2, SLC35A3, SLC35A5, SLC35B2, SLC35E1, SLC35E2B, SLC35F3, SLC37A3, SLC38A10, SLC39A6, SLC41A1,
SLC45A4, SLC46A1, SLC48A1, SLC50A1, SLC5A6, SLC67A1, SLC7A11, SLCO6A1, SLFN5, SLTM, SMAP1, SMARCAD1, SMARCB1, SMARCD1, SMARCD2, SMC1A, SMCO4, SMG8, SMIM10, SMIM11, SMIM29, SMPD3, SNHG15, SNHG29, SNORA78,
SNRPB, SNRPD1, SNTA1, SNU13, SNX22, SNX25, SNX27, SOCS7, SOD2, SOHLH2, SOX12, SP8, SPA17, SPACA1, SPAG5-AS1, SPATC1, SPATS1, SPCS2, SPDL1, SPIN1, SPINK2, SPINK4, SPO11, SPOUT1, SPPL2A,
SPRING1, SPRR2D, SPRR2F, SQLE, SQOR, SRGAP3, SRL, SRP19, SRP68, SRP72, SRPK1, SRPRA, SRPRB, SRRD, SRRT, SRSF1, SRSF10, SRSF5, SS18L1, SSRP1, SSX5, SSX6P, ST6GALNAC1, STAM, STAT6,
STK10, STK17B, STK25, STK36, STK39, STOML2, STOML3, STRA8, STRAP, STX12, STX18, STX1A, STXBP4, STXBP5L, STYXL1, SUCLA2, SUCLG1, SUCLG2, SUGT1, SUGT1P1, SUMF2, SUMO1, SUPT20H, SUPT5H, SURF1,
SURF2, SURF4, SUSD6, SYAP1, SYCE2, SYCP1, SYNGR1, SYNJ2BP, SYNJ2BP-COX16, SYNM, SYT3, SYT7, SZT2, TAB1, TAC3, TACO1, TADA2A, TAF1C, TAF2, TAF3, TAF4B, TAF5, TAF6L, TALDO1, TANGO2,
TANGO6, TAOK2, TAPBPL, TARS3, TAS2R41, TASOR, TASP1, TAX1BP1, TBC1D10B, TBC1D2B, TBC1D4, TBCA, TBCD, TBCEL, TBL1X, TBL2, TBX3, TCEAL9, TCF12, TCF4, TCF7, TCOF1, TDRD6, TECPR1, TECR,
TENT4B, TENT5B, TEPSIN, TESC, TEX2, TFR2, TGFBR2, TGIF2, THAP10, THAP6, THEM4, THEM6, THPO, THSD1P1, THYN1, TIGD3, TIGD7, TIMM22, TIMM44, TIMM50, TIPIN, TJAP1, TLCD3A, TLE4, TLR2,
TM2D3, TMCC1, TMCO4, TMED1, TMED3, TMEM108, TMEM117, TMEM126A, TMEM132A, TMEM134, TMEM138, TMEM143, TMEM145, TMEM161A, TMEM167B, TMEM175, TMEM18, TMEM181, TMEM184C, TMEM187, TMEM192, TMEM203, TMEM205, TMEM219, TMEM221,
TMEM223, TMEM230, TMEM242, TMEM255B, TMEM39B, TMEM44, TMEM52, TMEM54, TMEM59, TMEM74, TMEM80, TMEM87B, TMEM8B, TMEM94, TMF1, TNFRSF10D, TNFRSF1A, TNFSF12, TNFSF12-TNFSF13, TNFSF13, TOGARAM1, TOMM20, TOMM20L, TOP3A, TOPBP1,
TP53INP1, TPM3, TPP1, TPRG1L, TPRKB, TPST1, TRA2A, TRAP1, TRIAP1, TRIB2, TRIM23, TRIM25, TRIM38, TRIM4, TRIM45, TRIM54, TRIM55, TRIM61, TRIR, TRIT1, TRMT10C, TRMT11, TRMT6, TRPA1, TRPT1,
TRRAP, TSEN2, TSFM, TSG101, TSLIG3A, TSLIG3C, TSN, TSPAN3, TSPYL2, TSR2, TSR3, TTC17, TTC21A, TTC23L, TTC29, TTC38, TTI1, TTLL5, TTLL6, TUBD1, TUBE1, TUBGCP4, TUFT1, TULP3, TUSC3,
TUT7, TWF2, TWNK, TXLNA, TXNDC15, TYROBP, UBA7, UBAP1, UBE2D3, UBE2DNL, UBE2E1, UBE2E2, UBE2G2, UBE2H, UBE2V1, UBE2V2, UBLCP1, UBOX5, UBR4, UBXN10, UHMK1, UHRF1, ULBP2, ULK1, ULK3,
UMPS, UNC93B1, UPK1B, UPRT, UQCC3, UQCRB, USH1C, USP19, USP21, USP25, USP36, UTP14A, VANGL1, VAX2, VIL1, VPS11, VPS33A, VPS35L, VPS37A, VPS39, VPS51, VPS8, VRK3, VSIR, VTI1A,
VTI1B, VTRNA1-1, VWA1, VWA8, WARS2, WASHC2A, WASHC2EP, WBP1, WDR24, WDR27, WDR36, WDR48, WDR54, WDR55, WDR6, WDR70, WDR73, WDR77, WDR89, WFDC3, WHAMMP2, WIPF3, WNK4, WWOX, WWP1,
XAB2, XPC, XPNPEP1, XRN1, XRRA1, XXYLT1, YAF2, YARS2, YBEY, YIPF4, YIPF6, YRDC, YTHDC2, YWHAEP7, YY1, ZBED8, ZBED8L, ZBTB10, ZBTB48, ZC3H12A, ZDHHC13, ZDHHC17, ZDHHC23, ZDHHC3, ZDHHC6,
ZFAND1, ZFP36, ZFP37, ZFP82, ZFPL1, ZFYVE1, ZFYVE26, ZIC2, ZKSCAN1, ZMAT2, ZMYND19, ZMYND8, ZNF100, ZNF101, ZNF121, ZNF14, ZNF140, ZNF142, ZNF148, ZNF16, ZNF174, ZNF180, ZNF182, ZNF211, ZNF212,
ZNF213, ZNF214, ZNF22-AS1, ZNF221, ZNF222, ZNF225, ZNF229, ZNF230, ZNF235, ZNF239, ZNF264, ZNF273, ZNF284, ZNF292, ZNF30, ZNF300P1, ZNF317, ZNF321P, ZNF322, ZNF329, ZNF331, ZNF337, ZNF350, ZNF354A, ZNF384,
ZNF394, ZNF408, ZNF420, ZNF426, ZNF43, ZNF442, ZNF468, ZNF480, ZNF493, ZNF502, ZNF513, ZNF514, ZNF527, ZNF528, ZNF540, ZNF543, ZNF548, ZNF555, ZNF560, ZNF566, ZNF572, ZNF573, ZNF581, ZNF582, ZNF586,
ZNF611, ZNF614, ZNF623, ZNF626, ZNF627, ZNF629, ZNF630, ZNF638, ZNF658, ZNF660, ZNF669, ZNF689, ZNF691, ZNF695, ZNF70, ZNF702P, ZNF707, ZNF709, ZNF749, ZNF75A, ZNF765, ZNF766, ZNF771, ZNF774, ZNF776,
ZNF777, ZNF784, ZNF785, ZNF786, ZNF788P, ZNF791, ZNF8, ZNF808, ZNF813, ZNF816, ZNF816-ZNF321P, ZNF836, ZNF84, ZNF843, ZNF844, ZNF845, ZNF91, ZNG1C, ZNG1E, ZNHIT1, ZSWIM2, ZSWIM5, ZSWIM7, ZWINT, ZXDC
